microRNA set: NONHSAG028293
Species: Homo sapiens
Database: miEAA, NPInter mature

microRNAs (8):
hsa-miR-28-3p, hsa-miR-96-5p, hsa-miR-491-3p, hsa-miR-151a-3p, hsa-miR-151b, hsa-miR-212-5p, hsa-miR-665, hsa-miR-1271-3p
